Lupus Erythematosus, Subacute Cutaneous
Homo sapiens, DisGeNET, all sources

UMLS: C0024140
Class: Disease or Syndrome

Score below 0.1, mostly text-mined (39):
- TNF (tumor necrosis factor)
- TRIM21 (tripartite motif containing 21)
- PDCD1 (programmed cell death 1)
- C1QA (complement C1q A chain)
- C4A (complement C4A (Chido/Rodgers blood group))
- CD27 (CD27 molecule)
- CD28 (CD28 molecule)
- CD70 (CD70 molecule)
- CTLA4 (cytotoxic T-lymphocyte associated protein 4)
- DNMT1 (DNA methyltransferase 1)
- DNMT3A (DNA methyltransferase 3 alpha)
- ERG (ETS transcription factor ERG)
- FOS (Fos proto-oncogene, AP-1 transcription factor subunit)
- GSTP1 (glutathione S-transferase pi 1)
- HLA-A (major histocompatibility complex, class I, A)
- HLA-DRB1 (major histocompatibility complex, class II, DR beta 1)
- IL1B (interleukin 1 beta)
- IL2RA (interleukin 2 receptor subunit alpha)
- IL6 (interleukin 6)
- IRF5 (interferon regulatory factor 5)
- ITGAL (integrin subunit alpha L)
- MBD1 (methyl-CpG binding domain protein 1)
- MBL2 (mannose binding lectin 2)
- MECP2 (methyl-CpG binding protein 2)
- MPP1 (MAGUK p55 scaffold protein 1)
- P4HB (prolyl 4-hydroxylase subunit beta)
- SRGN (serglycin)
- PSMD12 (proteasome 26S subunit, non-ATPase 12)
- FSCN1 (fascin actin-bundling protein 1)
- RO60 (Ro60, Y RNA binding protein)
- SSB (small RNA binding exonuclease protection factor La)
- TNFRSF1A (TNF receptor superfamily member 1A)
- TYK2 (tyrosine kinase 2)
- PIK3R3 (phosphoinositide-3-kinase regulatory subunit 3)
- MBD4 (methyl-CpG binding domain 4, DNA glycosylase)
- POLG2 (DNA polymerase gamma 2, accessory subunit)
- MBD3 (methyl-CpG binding domain protein 3)
- RBM45 (RNA binding motif protein 45)
- H3P44 (H3 histone pseudogene 44)
